Relations of Homo sapiens MGAT4A in MSigDB transcription factor motif sets, through Pathway Commons

MGAT4A has its expression controlled by ETS1; ETS2; ETV7; FOXO4; GABPA; GABPB2; IRF8; NF1.